Gene list: Norovirus GII/Hu/JP/2002/GII.P16_GII.17/Saitama/T87 full_polyprotein 1..1698
Species: Homo sapiens
Database: Enrichr library Virus-Host PPI P-HIPSTer 2020
Set type: human proteins that interact, or are predicted to interact, with a virus or viral protein
Resource: http://phipster.org/

Genes (52):
- ABL1 (ABL proto-oncogene 1, non-receptor tyrosine kinase)
- APP (amyloid beta precursor protein)
- ATM (ATM serine/threonine kinase)
- BAG3 (BAG cochaperone 3)
- BRCA1 (BRCA1 DNA repair associated)
- CBX5 (chromobox 5)
- CD8A (CD8 subunit alpha)
- CDK2 (cyclin dependent kinase 2)
- CSNK2A1 (casein kinase 2 alpha 1)
- CTNNB1 (catenin beta 1)
- CUL1 (cullin 1)
- CUL3 (cullin 3)
- DIAPH1 (diaphanous related formin 1)
- EP300 (EP300 lysine acetyltransferase)
- ESR1 (estrogen receptor 1)
- EVL (Enah/Vasp-like)
- EZR (ezrin)
- FASLG (Fas ligand)
- FN1 (fibronectin 1)
- GRB2 (growth factor receptor bound protein 2)
- GZMH (granzyme H)
- HSP90AA1 (heat shock protein 90 alpha family class A member 1)
- HSP90AB1 (heat shock protein 90 alpha family class B member 1)
- LILRB1 (leukocyte immunoglobulin like receptor B1)
- MSN (moesin)
- PFAS (phosphoribosylformylglycinamidine synthase)
- PKM (pyruvate kinase M1/2)
- SERPINF2 (serpin family F member 2)
- SFN (stratifin)
- SQSTM1 (sequestosome 1)
- SRC (SRC proto-oncogene, non-receptor tyrosine kinase)
- SRPK2 (SRSF protein kinase 2)
- STAT1 (signal transducer and activator of transcription 1)
- STAT3 (signal transducer and activator of transcription 3)
- TAP2 (transporter 2, ATP binding cassette subfamily B member)
- TARS1 (threonyl-tRNA synthetase 1)
- TERF1 (telomeric repeat binding factor 1)
- TERF2 (telomeric repeat binding factor 2)
- TK1 (thymidine kinase 1)
- TP53 (tumor protein p53)
- TRAF2 (TNF receptor associated factor 2)
- TRIB3 (tribbles pseudokinase 3)
- VARS1 (valyl-tRNA synthetase 1)
- VCAM1 (vascular cell adhesion molecule 1)
- VCP (valosin containing protein)
- VHL (von Hippel-Lindau tumor suppressor)
- YWHAB (tyrosine 3-monooxygenase/tryptophan 5-monooxygenase activation protein beta)
- YWHAE (tyrosine 3-monooxygenase/tryptophan 5-monooxygenase activation protein epsilon)
- YWHAG (tyrosine 3-monooxygenase/tryptophan 5-monooxygenase activation protein gamma)
- YWHAH (tyrosine 3-monooxygenase/tryptophan 5-monooxygenase activation protein eta)
- YWHAQ (tyrosine 3-monooxygenase/tryptophan 5-monooxygenase activation protein theta)
- YWHAZ (tyrosine 3-monooxygenase/tryptophan 5-monooxygenase activation protein zeta)
